# translational elongation (GO:0006414)

Organism: Caenorhabditis elegans
Source: WormEnrichr library GO Biological Process AutoRIF Predicted zscore
Set type: genes predicted for the term from their co-expression with genes already linked to it

Genes (200):
saeg-1, ctsa-2, trak-1, acer-1, kin-2, nep-17, elo-3, tmem-24, Y70G10A.3, haf-9, C44H9.5, vha-16, C04E12.4, K02D10.1, ifb-1, cah-3, plc-1, C37C3.2, rps-4, Y32F6A.4, ketn-1, alh-6, itx-1, ncs-2, B0303.11,
strt-10, snf-3, dhcr-24, ctsa-3.1, nep-2, ptr-21, pitr-1, unk-1, mlc-1, kin-1, wdr-62, xbx-5, hrg-11.3, atp-1, K02F3.2, gpdh-3, cpna-1, Y47G6A.5, atn-1, ncx-2, smp-2, nep-22, tat-2, twk-8, unc-13,
pmt-1, zyx-1, akap-1, ifo-1, nkb-3, erm-1, eat-6, ncx-1, prdh-1, lec-1, maph-1.1, ZK121.2, rack-1, klp-4, Y41D4A.4, C18B2.5, hir-1, pde-4, mrp-1, Y54F10AM.8, ifa-1, pfk-1.1, vha-11, klf-1, pept-1,
myo-2, spig-11, adt-2, pde-6, srlf-32, pes-7, hif-1, drh-2, kcc-1, tpa-1, dlat-1, inx-16, F07A11.4, egl-8, wars-1, tnt-2, rig-6, eps-8, ogdh-1, gta-1, tpi-1, ccch-1, tub-2, lev-10, pat-12,
camt-1, Y16B4A.2, lec-3, Y71G10AR.4, tax-6, ZK470.2, scav-1, mct-4, idhg-2, deb-1, unc-11, tbc-14, ptr-24, T23E7.2, unc-116, rpl-7, mct-3, glt-4, csq-1, R07E3.1, R09H10.5, fshr-1, srr-4, eelo-2, egl-4,
F59E12.16, myo-1, T21B6.3, sma-10, ifc-2, copb-1, T01E8.1, Y37E3.17, ZK131.11, ZK1321.4, math-26, pcp-3, glt-1, azin-1, rpl-4, fbl-1, pld-1, pod-2, gdh-1, pcp-1, got-1.2, F46G10.2, sec-24.1, irg-7, haf-4,
unc-54, lev-11, ace-2, aco-2, hda-4, ifc-1, nkb-1, dlst-1, nhx-8, catp-7, mbl-1, alp-1, mca-3, rpl-19, vha-15, rskn-2, egl-10, alh-8, dlk-1, exc-15, fbxl-4, hpo-34, vha-5, gpd-2, nhl-1,
fard-1, ifb-2, bar-1, T12D8.9, gei-1, vha-6, clp-1, gcy-28, madf-9, bcat-1, ipgm-1, kcc-2, F32B5.6, ncr-1, F22E12.1, mlc-2, pxl-1, par-1, ceh-18, gyg-1, gtl-1, mop-25.1, rps-11, ampd-1, rps-3A
